Organism: Sus scrofa
Source: Gene Ontology annotations
Aspect: biological process
Evidence codes: IEA electronic annotation

Genes annotated directly (1):
- ALDH18A1 (aldehyde dehydrogenase 18 family member A1): involved in, IEA

Further genes annotated to more specific terms (47):
- ASL (argininosuccinate lyase)
- CARNS1 (carnosine synthase 1)
- MTRR (5-methyltetrahydrofolate-homocysteine methyltransferase reductase)
- GGT1 (gamma-glutamyltransferase 1)
- PCBD1 (pterin-4 alpha-carbinolamine dehydratase 1)
- PYCR1 (pyrroline-5-carboxylate reductase 1)
- GPT2 (glutamic--pyruvic transaminase 2)
- DPYD (dihydropyrimidine dehydrogenase)
- ASPA (aspartoacylase)
- GOT1 (glutamic-oxaloacetic transaminase 1)
- PAH (phenylalanine hydroxylase)
- AGXT (alanine--glyoxylate aminotransferase)
- NIT2 (nitrilase family member 2)
- PHGDH (phosphoglycerate dehydrogenase)
- OTC (ornithine transcarbamylase)
- FOLH1B (folate hydrolase 1B)
- THA1 (threonine aldolase 1)
- MTR (5-methyltetrahydrofolate-homocysteine methyltransferase)
- PSAT1 (phosphoserine aminotransferase 1)
- ASS1 (argininosuccinate synthase 1)
- GLUL (glutamate-ammonia ligase)
- LOC110261667 (glutamate decarboxylase 1-like)
- OAT (ornithine aminotransferase)
- NOXRED1 (NADP dependent oxidoreductase domain containing 1)
- NAGS (N-acetylglutamate synthase)
- A0A8W4FIF9
- SGSM2 (small G protein signaling modulator 2)
- CBS (cystathionine beta-synthase)
- SHMT1 (serine hydroxymethyltransferase 1)
- PYCR3 (pyrroline-5-carboxylate reductase 3)
- BHMT (betaine--homocysteine S-methyltransferase)
- DAO (D-amino acid oxidase)
- GLS (glutaminase)
- ASNS (asparagine synthetase (glutamine-hydrolyzing))
- PYCR2 (pyrroline-5-carboxylate reductase 2)
- GOT2 (glutamic-oxaloacetic transaminase 2)
- GOT1L1 (glutamic-oxaloacetic transaminase 1 like 1)
- MTHFR (methylenetetrahydrofolate reductase)
- UPB1 (beta-ureidopropionase 1)
- CTH (cystathionine gamma-lyase)
- SEPHS1 (selenophosphate synthetase 1)
- GAD1 (glutamate decarboxylase 1)
- GAD2 (glutamate decarboxylase 2)
- AGXT2 (alanine--glyoxylate aminotransferase 2)
- SEPHS2 (selenophosphate synthetase 2)
- SHMT2 (serine hydroxymethyltransferase 2)
- PSPH (phosphoserine phosphatase)

GO term: amino acid biosynthetic process
The chemical reactions and pathways resulting in the formation of amino acids, organic acids containing one or more amino substituents.
Identifier: GO:0008652
Synonyms: amino acid anabolism; amino acid biosynthesis; amino acid formation; amino acid synthesis; cellular amino acid biosynthetic process
Parent terms: is a amino acid metabolic process; is a biosynthetic process
Child terms with annotated genes: alanine biosynthetic process (1); L-ornithine biosynthetic process (1); aspartate family amino acid biosynthetic process (10); serine family amino acid biosynthetic process (11); pyruvate family amino acid biosynthetic process (1); glutamate family amino acid biosynthetic process (14); GABA biosynthetic process (3); L-selenocysteine biosynthetic process (2); L-citrulline biosynthetic process (2); beta-alanine biosynthetic process (2); carnosine biosynthetic process (1); amino acid salvage (3); D-serine biosynthetic process (2); erythrose 4-phosphate/phosphoenolpyruvate family amino acid biosynthetic process (2)
